PBMC-L2-gamma-delta T
Homo sapiens, Enrichr library Azimuth 2023

Set type: marker genes of a cell type
Resource: https://azimuth.hubmapconsortium.org/

Genes (9):
TRGC1, CD7, TRGV9, NKG7, TRGC2, KLRC1, TRDV2, KLRG1, KLRD1
